Organism: Homo sapiens
Source: Enrichr library DisGeNET
Set type: genes associated with a disease
Resource: https://www.disgenet.org

Genes (487):
MARCHF3, ABCA4, ABCC1, ABCC8, ABCG2, ABCG8, ACE, ACE2, ADA, ADCY5, ADIPOQ, ADIPOR1, ADM, ADORA2B, ADRB1, ADRB3, AGER, AGT, AGTR1, AGTR2, AHR, AHSA1, AHSG, AIMP2, AKR1B1,
AKT1, AKT2, ALB, ALDH2, ALOX15, ANGPT2, ANXA5, APOB, APOC3, APOE, APOL1, APOM, APP, APPL1, APRT, AQP3, AQP7, AQP9, ARMC5, ARRB1, ARRB2, ASRGL1, ATG5, ATG7, ATN1,
ATP2A3, AVP, BCL2, BCL2L1, BECN1, BGLAP, BRD2, BRD7, BTC, C5AR1, CACNA1D, CAPN10, CASP1, CASP3, CASR, CAT, CBL, CCL2, CCL3, CCL5, CCN2, CCN3, CCND1, CD36, CD40LG,
CD59, CDH5, CDK2, CDK4, CDKN1A, CHRM3, CLIP1, CLIP2, CNBP, CNDP1, CNTF, COL3A1, COPA, CREB1, CREM, CRK, CRMP1, CRP, CRTC2, CSF1, CSF1R, CSF2, CTLA4, CXCL10, CXCL12,
CXCL8, CYBA, CYBB, CYC1, CYP11A1, CYP2E1, DAPK2, DBP, DDAH2, DEAF1, DECR1, DEFB1, DENR, DGKD, DKK1, DNM1L, DNMT1, DPP4, DRD1, DRD2, DYNC1H1, ECE1, EDN1, EGR1, EHMT1,
EIF2AK3, EIF4EBP1, ELOVL5, ENPP1, EPAS1, EPHB2, ERRFI1, ESR1, ESR2, ESRRG, FAAH, FABP1, FAM3A, FAM3B, FANCC, FASN, FBN1, FGB, FGF2, FGF21, FMO3, FN1, FN3K, FOS, FOSB,
FOXO1, FOXO3, FOXO6, G6PC1, G6PC2, GABPA, GAD1, GALNT2, GATA6, GCG, GCGR, GCH1, GCK, GCKR, GDE1, GDNF, GH1, GIP, GIPR, GLDC, GLO1, GLP1R, GORASP1, GPBAR1, GPC5,
GPX1, GRAP2, GRK2, GYS1, HBG2, HCRT, HCRTR2, HGF, HIF1A, HK2, HKDC1, HLA-B, HLA-DMA, HLA-DMB, HLA-DRB1, HMGA1, HMGB1, HMOX1, HNF1A, HNF4A, HPSE, HRH3, HSD11B1, HSPA1A, HSPA1B,
HSPA5, HSPD1, HTR2A, HYMAI, IAPP, ICAM1, IDE, IFI30, IFNA13, IFNG, IGF1, IGF2, IGF2BP2, IGFBP1, IL10, IL17C, IL1A, IL1B, IL1R1, IL1RN, IL2, IL21, IL22, IL4, IL6,
IL7, IL7R, INPP5F, INS, INSR, IRS1, IRS2, JAK2, JUN, JUNB, JUND, KAT2B, KCNJ11, KDM1A, KDR, KL, KLF10, KLF11, KLF2, KLRC4-KLRK1, KLRK1, KMT5AP1, KRT20, LDHA, LEP,
LEPR, LIPE, LMNA, LPCAT3, LPL, LRPPRC, LTA, MAD2L2, MAEA, MAFA, MALAT1, MAP2K7, MAP3K5, MAPK1, MAPK14, MAPK8, MBD2, MBL2, MC4R, MED25, MEFV, MIP, MIR106B, MIR126, MIR206,
MIR223, MIR24-1, MIR423, MLXIPL, MMP9, MOK, MS4A1, MSC, MT2A, MTHFR, MTNR1B, MTOR, MYLK, NAMPT, NCK1, NES, NEU1, NEUROD1, NFAT5, NFE2, NFE2L2, NFKB1, NFKBIA, NGDN, NGF,
NLRP3, NOD2, NOS1, NOS2, NOS3, NOX4, NPHS1, NPY, NQO1, NSA2, NUCB2, OR10A4, P2RY12, PARP1, PART1, PAX4, PCK1, PCK2, PCSK1, PDHX, PDK4, PDX1, PGR-AS1, PICK1, PIK3CA,
PIK3CB, PIK3CD, PIK3CG, PIK3R1, PIN1, PIN4, PKLR, PLA2G1B, PLA2G2A, PLA2G4A, PLA2G6, PLAGL1, PLB1, PLG, PLTP, PLXNA1, PNPLA3, POLDIP2, POMC, PON1, PPARA, PPARD, PPARG, PPARGC1A, PPID,
PPIF, PPP1R11, PPP1R3A, PRDX4, PRKCA, PRKCB, PRKCD, PRKCZ, PRNP, PROX1, PRRT2, PTBP2, PTCH1, PTEN, PTGS2, PTH, PTK2B, PTPA, PTPN9, PTPRN, PTPRU, PTRH1, RBM45, REG1A, RELA,
REN, RENBP, RETN, RFX6, RHEB, RIMS2, RNF19A, RPL10, RPL36A, RTN1, RUNX2, SARDH, SDHB, SDS, SELE, SELP, SEMA6A, SERPINA1, SERPINE1, SERPINF1, SETD2, SETD7, SGK1, SGSM3, SH2B1,
SHBG, SIM1, SIRT1, SLC12A9, SLC1A3, SLC25A3, SLC29A2, SLC2A1, SLC2A14, SLC2A2, SLC2A3, SLC2A4, SLC30A10, SLC30A8, SLC38A4, SLC5A1, SLC5A2, SLC5A4, SLC9A1, SMN1, SMN2, SMO, SNAP25, SOCS3, SOD1,
SOD2, SP1, SPARC, SPHK1, SPP1, SRSF10, SST, ST3GAL4, STAT3, STK11, SUV39H1, SYT1, TAS2R13, TCF7L2, TFE3, TFPI, TGFB1, TGFB3, THBD, THBS1, THRAP3, TIMP1, TIPARP, TKT, TLR2,
TLR4, TNF, TNFRSF11B, TNFSF10, TRIB3, TRPC6, TRPM5, TRPM7, TRPV1, TXN, TXN2, TXNIP, UCHL1, UCP2, UCP3, ULK1, UNC13A, UNC13B, UTRN, VASP, VCAM1, VDR, VEGFA, VEGFC, VPS51,
VWF, WFS1, WNK1, XIAP, YWHAZ, YY1, ZACN, ZBTB7C, ZFP57, ZFP69, ZGLP1, ZMPSTE24

Gene set: Hyperglycemia
